congenital bile acid synthesis defect 4
Rattus norvegicus, Alliance of Genome Resources disease annotations

A congenital bile acid synthesis defect characterized by intrahepatic cholestasis, malabsorption of fat and fat-soluble vitamins, decreased serum cholesterol, and increased levels of THCA in bile, serum and urine that has material basis in homozygous mutation in the AMACR gene on chromosome 5p13.

Identifier: DOID:0111068
Synonyms: Cbas4; intrahepatic cholestasis with defective conversion of trihydroxycoprostanic acid to cholic acid; Trihydroxycoprostanic acid in bile
Parent terms: is a congenital bile acid synthesis defect; is a intrahepatic cholestasis; is a peroxisomal disease
Evidence codes: IEA electronic annotation

Associated genes (1):
- Amacr (alpha-methylacyl-CoA racemase): implicated via orthology, IEA based on AMACR (Hsa)
